# sterol binding

Organism: Mus musculus
Source: Gene Ontology annotations
Aspect: molecular function
Evidence codes: IBA biological aspect of ancestor; IDA direct assay; IEA electronic annotation; ISS sequence or structural similarity

Binding to a sterol, a steroid containing a hydroxy group in the 3 position, closely related to cholestan-3-ol.

Genes annotated directly (6):
- Osbpl11 (oxysterol binding protein-like 11): enables, IBA
- Npc2 (NPC intracellular cholesterol transporter 2): enables, IEA
- Osbpl9 (oxysterol binding protein-like 9): enables, IBA
- Fabp1 (fatty acid binding protein 1, liver): enables, IDA PMID:19815623
- Osbp (oxysterol binding protein): enables, IBA; IEA
- Scap (SREBF chaperone): enables, IEA; ISS

Further genes annotated to more specific terms (60):
Anxa6 Apoa1 Apoa2 Apod Cav1 Cd81 Crp Ephx1 Erlin1 Gas1 Gpr141 Gpr141b Gpr155 Gpr183 Gramd1a Gramd1b Gramd1c Insig1 Insig2 Minar2 Nfe2l1 Ninj2 Npc1 Npc1l1 Osbp2
Osbpl10 Osbpl1a Osbpl2 Osbpl3 Osbpl5 Osbpl6 Osbpl7 Osbpl8 Pikfyve Pmp2 Prom2 Ptch1 Rora Rorc Scarb2 Scp2 Sidt1 Slc38a9 Smo Soat1 Soat2 Star Stard3 Stard3nl Stard4
Stard5 Stard6 Sting1 Sult2b1 Syp Tmem97 Tspo2 Vdac1 Vdac2 Vma12

Identifier: GO:0032934
Parent terms: is a steroid binding
Child terms with annotated genes: oxysterol binding (15); cholesterol binding (52)
